# CD1c+ myeloid dendritic cell, Blood

Organism: Homo sapiens
Source: CellMarker 2.0
Tissue: Blood
Condition: normal

Marker genes (3):
- ITGAX (integrin subunit alpha X): experiment (PMID 30885223)
- HLA-DR: experiment (PMID 30885223)
- CD1C (CD1c molecule): experiment (PMID 30885223)

Papers: Expansion and activation of distinct central memory T lymphocyte subsets in complex regional pain syndrome. Journal of neuroinflammation 2019 (PMID 30885223)
